Organism: Sus scrofa
Source: Gene Ontology annotations
Aspect: biological process
Further genes annotated only to more specific terms: 598
Evidence codes: IEA electronic annotation

Genes annotated directly: involved in, IEA (10):
ADD1, ARAP1, CDC42, FMR1, HDAC6, HIP1R, INSR, P2RX7, PAFAH1B1, PTPRJ

GO term: positive regulation of cellular component organization
Any process that activates or increases the frequency, rate or extent of a process involved in the formation, arrangement of constituent parts, or disassembly of cell structures, including the plasma membrane and any external encapsulating structures such as the cell wall and cell envelope.
Identifier: GO:0051130
Synonyms: positive regulation of cell organisation; up regulation of cell organization; up-regulation of cell organization; upregulation of cell organization
Parent terms: is a positive regulation of cellular process; is a regulation of cellular component organization
Regulates: positively regulates cellular component organization
Child terms with annotated genes: positive regulation of organelle organization (292); positive regulation of very-low-density lipoprotein particle remodeling (1); positive regulation of protein-containing complex assembly (127); positive regulation of cell projection organization (151); positive regulation of protein-containing complex disassembly (24); positive regulation of integrin biosynthetic process (2); positive regulation of endocytosis (81); positive regulation of syncytium formation by plasma membrane fusion (10); positive regulation of phospholipid translocation (2); positive regulation of erythrocyte enucleation (1); positive regulation of synapse maturation (4); positive regulation of inclusion body assembly (1); positive regulation of cell-substrate junction organization (17); positive regulation of hyaluranon cable assembly (2); positive regulation of presynaptic membrane organization (1); positive regulation of synaptic vesicle membrane organization (11); positive regulation of cell junction assembly (46); positive regulation of supramolecular fiber organization (100); positive regulation of extracellular matrix organization (15); positive regulation of iron-sulfur cluster assembly (1); positive regulation of adherens junction organization (2); positive regulation of membrane tubulation (3); positive regulation of neuromuscular junction development (1); positive regulation of tight junction disassembly (2); positive regulation of membrane invagination (4); positive regulation of mitotic nuclear envelope disassembly (1); positive regulation of synapse pruning (1); positive regulation of blood microparticle formation (1)
